Relations of Homo sapiens TAF1 in MSigDB transcription factor motif sets, through Pathway Commons

TAF1 has its expression controlled by LEF1; MAZ; SP1.